microRNA set: Tnks
Species: Mus musculus
Database: miEAA, miRTarBase mature

microRNAs (9):
mmu-miR-149-5p mmu-miR-15a-5p mmu-miR-17-5p mmu-miR-181a-5p mmu-miR-19b-3p mmu-miR-24-3p mmu-miR-297a-5p mmu-miR-7b-5p mmu-miR-9-5p
